Organism: Homo sapiens
Source: Gene Ontology annotations
Aspect: biological process
Evidence codes: IEA electronic annotation; IMP mutant phenotype; ISS sequence or structural similarity

Genes annotated directly (3):
- CTH (cystathionine gamma-lyase): involved in, IMP PMID:21659522
- EFEMP2 (EGF-like fibulin extracellular matrix protein 2): involved in, ISS; IEA
- MIR424 (microRNA 424): involved in, ISS

GO term: positive regulation of aortic smooth muscle cell differentiation
Any process that activates or increases the frequency, rate or extent of aortic smooth muscle cell differentiation.
Identifier: GO:1904831
Synonyms: up regulation of aortic smooth muscle cell differentiation; up-regulation of aortic smooth muscle cell differentiation; upregulation of aortic smooth muscle cell differentiation
Parent terms: is a regulation of aortic smooth muscle cell differentiation; is a positive regulation of vascular associated smooth muscle cell differentiation
Regulates: positively regulates aortic smooth muscle cell differentiation
